regulation of GTPase activity
Homo sapiens, Harmonizome dataset GO Biological Process Annotations 2025

Any process that modulates the rate of GTP hydrolysis by a GTPase. (Gene Ontology, GO_0043087)

Link: http://amigo.geneontology.org/amigo/term/GO:0043087
Set type: biological process
Association: gene-biological process associations from curated gene annotations
Measurement: association by literature curation

Genes (135):
ADAP1 ADCYAP1 AGRN ALS2 ARAP1 ARFGEF1 ARHGAP11A ARHGAP11B ARHGAP44 ARHGEF5 ARHGEF7 ARL2 ASAP3 BCAR3 CAV2 CCL11 CCL19 CCL24 CCL26 CFAP73 CRK DAB2IP DOCK10 DOCK11 DOCK8
DOCK9 DVL3 ECT2 EFNA5 EPHA1 EPHA3 EPHA4 EPHA5 EPHB3 EVI5 EVI5L EZH2 F2R F2RL1 FGD1 FGD2 FGD3 FGD4 FGD5 FGD6 FICD GMIP GNB5 GPR137B GPSM1
HRAS ITGA6 ITGB1 ITGB1BP1 KLRK1 LARS1 LIMS1 LRCH1 LRRK2 MAP4K4 MAPRE2 MMUT NDEL1 NF1 NGEF NTRK1 NTRK2 ODAM PDZD2 PKP4 PLXNB1 PLXNB2 PLXNB3 POPDC1 PRKG1
PROM2 PRPF38B PRTN3 PTK2 RAB11FIP2 RAB3GAP1 RAB3GAP2 RABGAP1 RACK1 RAP1A RAP1GAP RAPGEF1 RAPGEF2 RAPGEF3 RAPGEF6 RASA4 RASGRF1 RASGRP2 RASIP1 RCC2 RDX REPS1 RGPD1 RGS1 RGS10
RGS16 RGS6 RGS7 RGS8 RIC1 RRP1B RSU1 RTN4R S100A10 SEMA4D SGSM2 SGSM3 SH3BP1 SH3BP4 SIPA1L1 SNX13 SNX18 SNX9 SOD1 SRGAP2 TBC1D10B TBC1D15 TBC1D2 TBC1D20 TBC1D30
TBC1D7 TGM2 THY1 TMED2 USP17L2 USP6NL VAV1 VAV2 VAV3 ZC3H15
